# Ovarian dysfunction

Organism: Homo sapiens
Source: Enrichr library PheWeb 2019
Set type: genes mapped to variants associated with a trait
Resource: http://pheweb.sph.umich.edu/

Genes (25):
- CHRM3 (cholinergic receptor muscarinic 3)
- ERV3-1 (endogenous retrovirus group 3 member 1, envelope)
- FMN2 (formin 2)
- GHSR (growth hormone secretagogue receptor)
- GRAMD4 (GRAM domain containing 4)
- HMG20A (high mobility group 20A)
- INSIG2 (insulin induced gene 2)
- JPH1 (junctophilin 1)
- LRRFIP1 (LRR binding FLII interacting protein 1)
- LSMEM1 (leucine rich single-pass membrane protein 1)
- LUC7L (LUC7 like)
- LY96 (lymphocyte antigen 96)
- MTRNR2L11 (MT-RNR2 like 11 (pseudogene))
- NCOR2 (nuclear receptor corepressor 2)
- NLRP12 (NLR family pyrin domain containing 12)
- P2RY1 (purinergic receptor P2Y1)
- PDGFA (platelet derived growth factor subunit A)
- PLAGL1 (PLAG1 like zinc finger 1)
- SLC52A3 (solute carrier family 52 member 3)
- STMN2 (stathmin 2)
- TSPAN11 (tetraspanin 11)
- YPEL2 (yippee like 2)
- ZFHX3 (zinc finger homeobox 3)
- ZNF180 (zinc finger protein 180)
- ZNF229 (zinc finger protein 229)
